Organism: Danio rerio
Source: Gene Ontology annotations
Aspect: molecular function
Evidence codes: IEA electronic annotation

Genes annotated directly (2):
- ptena (phosphatase and tensin homolog A): enables, IEA
- ptenb (phosphatase and tensin homolog B): enables, IEA

GO term: phosphatidylinositol-3,4-bisphosphate 3-phosphatase activity
Catalysis of the reaction: 1-phosphatidyl-1D-myo-inositol 3,4-bisphosphate + H2O = 1-phosphatidyl-1D-myo-inositol 4-phosphate + phosphate.
Identifier: GO:0051800
Parent terms: is a phosphatidylinositol-3,4-bisphosphate phosphatase activity
